# L-tryptophan transmembrane transport

Organism: Rattus norvegicus
Source: Gene Ontology annotations
Aspect: biological process
Evidence codes: IEA electronic annotation; ISO sequence orthology; ISS sequence or structural similarity

The directed movement of L-tryptophan across a membrane.

Genes annotated directly (1):
- Slc7a5 (solute carrier family 7 member 5): involved in, ISS; IEA; ISO

Identifier: GO:1904556
Parent terms: is a tryptophan transport; is a L-alpha-amino acid transmembrane transport
